Compound: CGP-52421
Species: Homo sapiens
Database: Probes & Drugs

Targets (83):
- HCK (HCK proto-oncogene, Src family tyrosine kinase): biochemical pActivity 6.02
- MAP3K9 (mitogen-activated protein kinase kinase kinase 9): biochemical pActivity 7.82
- STK3 (serine/threonine kinase 3): biochemical pActivity 6.89
- MAP3K3 (mitogen-activated protein kinase kinase kinase 3): biochemical pActivity 5.82
- STK4 (serine/threonine kinase 4): biochemical pActivity 6.12
- PRKCD (protein kinase C delta): biochemical pActivity 5.85
- FLT3 (fms related receptor tyrosine kinase 3): biochemical pActivity 7.72; cellular pActivity 6.63
- TBK1 (TANK binding kinase 1): biochemical pActivity 6.82
- NUAK1 (NUAK family kinase 1): biochemical pActivity 6.96
- AAK1 (AP2 associated kinase 1): biochemical pActivity 6.02
- SIK3 (SIK family kinase 3): biochemical pActivity 6.64
- SRPK3 (SRSF protein kinase 3): biochemical pActivity 5.46
- CSF1R (colony stimulating factor 1 receptor): biochemical pActivity 6.25
- LYN (LYN proto-oncogene, Src family tyrosine kinase): biochemical pActivity 5.77
- PKN2 (protein kinase N2): biochemical pActivity 5.32
- FYN (FYN proto-oncogene, Src family tyrosine kinase): biochemical pActivity 6.03
- NUAK2 (NUAK family kinase 2): biochemical pActivity 6.36
- GRK7 (G protein-coupled receptor kinase 7): biochemical pActivity 6.26
- PLK2 (polo like kinase 2): biochemical pActivity 5.7
- FGR (FGR proto-oncogene, Src family tyrosine kinase): biochemical pActivity 6.85
- MARK1 (microtubule affinity regulating kinase 1): biochemical pActivity 5.31
- CAMK1 (calcium/calmodulin dependent protein kinase I): biochemical pActivity 5.13
- JAK3 (Janus kinase 3): biochemical pActivity 7.43
- MAP3K10 (mitogen-activated protein kinase kinase kinase 10): biochemical pActivity 5.05
- PIM1 (Pim-1 proto-oncogene, serine/threonine kinase): biochemical pActivity 5.75
- PDGFRB (platelet derived growth factor receptor beta): biochemical pActivity 7.17
- CAMKK2 (calcium/calmodulin dependent protein kinase kinase 2): biochemical pActivity 6.1
- MAP3K11 (mitogen-activated protein kinase kinase kinase 11): biochemical pActivity 6.57
- MARK3 (microtubule affinity regulating kinase 3): biochemical pActivity 6.31
- CAMK1D (calcium/calmodulin dependent protein kinase ID): biochemical pActivity 5.62
- LCK (LCK proto-oncogene, Src family tyrosine kinase): biochemical pActivity 6.34
- TNK1 (tyrosine kinase non receptor 1): biochemical pActivity 6.24
- BMX (BMX non-receptor tyrosine kinase): biochemical pActivity 5.77
- IKBKE (inhibitor of nuclear factor kappa B kinase subunit epsilon): biochemical pActivity 6.5
- RIOK3 (RIO kinase 3): biochemical pActivity 5.89
- RIOK1 (RIO kinase 1): biochemical pActivity 5.92
- CAMKK1 (calcium/calmodulin dependent protein kinase kinase 1): biochemical pActivity 6.12
- CLK1 (CDC like kinase 1): biochemical pActivity 5.05
- PLK4 (polo like kinase 4): biochemical pActivity 6.07
- PTK2B (protein tyrosine kinase 2 beta): biochemical pActivity 5.82
- MET (MET proto-oncogene, receptor tyrosine kinase): biochemical pActivity 5.41
- PDGFRA (platelet derived growth factor receptor alpha): biochemical pActivity 6.05
- KIT (KIT proto-oncogene, receptor tyrosine kinase): biochemical pActivity 6.8
- PIP4K2B (phosphatidylinositol-5-phosphate 4-kinase type 2 beta): biochemical pActivity 5.5
- STK33 (serine/threonine kinase 33): biochemical pActivity 5.16
- MAP3K7 (mitogen-activated protein kinase kinase kinase 7): biochemical pActivity 6.14
- PIP5K1A (phosphatidylinositol-4-phosphate 5-kinase type 1 alpha): biochemical pActivity 5.31
- TNKS2 (tankyrase 2): biochemical pActivity 7.82
- EGFR (epidermal growth factor receptor): biochemical pActivity 6.25
- CAMK2A (calcium/calmodulin dependent protein kinase II alpha): biochemical pActivity 6.16
- MAP3K2 (mitogen-activated protein kinase kinase kinase 2): biochemical pActivity 6.02
- SRC (SRC proto-oncogene, non-receptor tyrosine kinase): biochemical pActivity 5.72
- JAK1 (Janus kinase 1): biochemical pActivity 5.36
- PTK2 (protein tyrosine kinase 2): biochemical pActivity 5.21
- PKN1 (protein kinase N1): biochemical pActivity 7.24
- MARK2 (microtubule affinity regulating kinase 2): biochemical pActivity 6.4
- FRK (fyn related Src family tyrosine kinase): biochemical pActivity 5.35
- AURKC (aurora kinase C): biochemical pActivity 6.1
- CAMK2G (calcium/calmodulin dependent protein kinase II gamma): biochemical pActivity 5.58
- PRKCE (protein kinase C epsilon): biochemical pActivity 5.35
- PDPK1 (3-phosphoinositide dependent protein kinase 1): biochemical pActivity 7.82
- EIF2AK4 (eukaryotic translation initiation factor 2 alpha kinase 4): biochemical pActivity 7.8
- DYRK1A (dual specificity tyrosine phosphorylation regulated kinase 1A): biochemical pActivity 5.17
- BMP2K (BMP2 inducible kinase): biochemical pActivity 5.68
- SRPK1 (SRSF protein kinase 1): biochemical pActivity 5.58
- GRK4 (G protein-coupled receptor kinase 4): biochemical pActivity 5.54
- PIM3 (Pim-3 proto-oncogene, serine/threonine kinase): biochemical pActivity 5.7
- PHKG1 (phosphorylase kinase catalytic subunit gamma 1): biochemical pActivity 5.96
- SYK (spleen associated tyrosine kinase): biochemical pActivity 7.19
- CAMK2D (calcium/calmodulin dependent protein kinase II delta): biochemical pActivity 6.0
- JAK2 (Janus kinase 2): biochemical pActivity 6.29
- GAK (cyclin G associated kinase): biochemical pActivity 6.37
- SIK2 (salt inducible kinase 2): biochemical pActivity 7.05
- BLK (BLK proto-oncogene, Src family tyrosine kinase): biochemical pActivity 6.22
- MAP3K19 (mitogen-activated protein kinase kinase kinase 19): biochemical pActivity 6.89
- WEE1 (WEE1 G2 checkpoint kinase): biochemical pActivity 5.39
- RET (ret proto-oncogene): biochemical pActivity 6.24
- YES1 (YES proto-oncogene 1, Src family tyrosine kinase): biochemical pActivity 5.96
- ZAP70 (zeta chain of T cell receptor associated protein kinase 70): biochemical pActivity 6.24
- GRK1 (G protein-coupled receptor kinase 1): biochemical pActivity 5.85
- EIF2AK2 (eukaryotic translation initiation factor 2 alpha kinase 2): biochemical pActivity 5.72
- MAP4K2 (mitogen-activated protein kinase kinase kinase kinase 2): biochemical pActivity 5.64
- SIK1 (salt inducible kinase 1): biochemical pActivity 7.18
